positive regulation of microglial cell migration
Gallus gallus, Gene Ontology annotations

Any process that activates or increases the frequency, rate or extent of microglial cell migration.

Identifier: GO:1904141
Synonyms: up regulation of microglial cell migration; up-regulation of microglial cell migration; upregulation of microglial cell migration
Parent terms: is a positive regulation of glial cell migration; is a regulation of microglial cell migration; is a positive regulation of macrophage migration
Regulates: positively regulates microglial cell migration
Aspect: biological process
Evidence codes: IEA electronic annotation

Genes annotated directly (1):
- TREM2 (triggering receptor expressed on myeloid cells 2): involved in, IEA
